# FOXA2 (forkhead box A2) (part 5 of 11)

Organism: Homo sapiens
Source: UniBind robust binding sites
Method: ChIP-seq peaks with a well-placed motif match, within 1000 bases of a transcription start site; from most of the collection's experiments

Genes with a site, most supported first, continued:
RNU6-1250P, PBLD, RPS12P17, SGPL1, ENSG00000289738, ENSG00000289592, SPOCK2, VDAC2, SFTPA1, LINC00858, AGAP11, RPL11P3, LOC105378415, LIPM, FAS, ENSG00000233292, IFIT1B, ENSG00000232229, ENSG00000289512, CYP2C8, PAWRP1, LOXL4, ABCC2, PHB1P9, NDUFB8,
ENSG00000255339, TLX1, TLX1NB, PPRC1, SUFU, LOC102724351, ENSG00000233547, TIAL1, DMBT1, LINC02641, BX469938.1, ABRAXAS2, RNA5SP328, CYP2E1, AL161645.1, TOLLIP, CD81, PHLDA2, NAP1L4, RRM1, OR51A7, ENSG00000290651, ENSG00000289714, TUB, KRT8P41,
LOC124902827, SBF2, IRAG1-AS1, AC013762.1, ENSG00000255401, ENSG00000256464, E2F8, AC009652.1, GAS2, ENSG00000254456, METTL15, RPS15AP31, LINC02742, ELP4, WT1-AS, WT1, ENSG00000273677, ENSG00000278045, ENSG00000278822, ABTB2, ENSG00000255427, AC090692.1, ENSG00000254562, LINC02759, MIR670,
AC018716.2, LINC02716, PHF21A, MIR3160-2, LRP4, PACSIN3, DDB2, MIR4487, AGBL2, YPEL5P2, MIR3161, OR5AS1, AP002893.1, TIMM10, OR5BC1P, CNTF, FAM111A-DT, LOC100422399, ENSG00000256196, FADS2, ASRGL1, MTA2, UQCC3, TAF6L, AP001160.2,
MARK2, COX8A, ENSG00000256100, OTUB1, CDC42EP2, AP001107.3, ENSG00000289560, RBM4, RBM4B, PC, RPS6KB2, NDUFA3P2, LINC02747, AP000879.2, DEFB108B, RELT, AP001372.1, ENSG00000284722, SLCO2B1, AP003119.3, AP003086.1, ENSG00000279900, CREBZF, ENSG00000254502, EED,
LOC100420680, CTSC, GRM5-AS1, NAALAD2, SNORA1, SNORA8, SRSF8, ENDOD1, ENSG00000245552, SESN3, MTMR2, LINC02737, ENSG00000255376, CEP126, ANGPTL5, AP003043.1, GRIA4, SLN, ENSG00000254730, POU2AF2, DLAT, ENSG00000288070, RNU7-187P, AP000936.1, TAGLN,
SMIM35, ENSG00000229386, ENSG00000255045, HYLS1, ENSG00000254771, RPL35AP26, ENSG00000254607, LINC02725, KCNJ5-AS1, NFRKB, ELOBP2, ENSG00000274197, SLC6A13, WNK1, WNT5B, ADIPOR2, ENSG00000203648, AC125807.2, AC005865.2, ENSG00000291189, RNU6-174P, TIGAR, ENSG00000272921, ENSG00000224906, MRPL51,
CHD4, LPAR5, AC125494.2, PTPN6, C1RL-AS1, RPS20P29, CLEC1A, ENSG00000255958, TAS2R63P, BCL2L14, LRP6, LOC105369668, MGP, LOC124902888, ENSG00000256994, GYS2, SSPN, AC092747.1, STK38L, CAPRIN2, LINC00941, AC010198.1, LRRK2, ENSG00000229899, MUC19,
ENSG00000271272, AC008083.3, ENSG00000242041, ASIC1, MIR1293, HNRNPA3P10, KRT89P, KRT5, SPRYD3, PCBP2, TARBP2, AC023509.3, ENSG00000277994, LACRT, ENSG00000270458, APOF, RN7SL809P, LRP1-AS, MARCHF9, ENSG00000257230, RNU4-20P, PPM1H, C12orf56, GRIP1, LINC01479,
AC025423.4, ENSG00000257818, CCT2, LRRC10, PTPRR, LGR5, ENSG00000257287, AC025257.1, GLIPR1L2, AC079030.1, ENSG00000289040, AC079362.1, AC027288.1, PPP1R12A-AS1, SNRPGP20, LOC102724680, ZC3H11D, LINC02392, AC138123.1, MIR7844, AC010205.1, RNA5SP368, NUP37, PARPBP, C12orf42-AS1,
ALDH1L2, AC126177.3, RNU7-169P, USP30, ENSG00000286220, ENSG00000290863, ENSG00000257624, RFC5, CCDC60, COQ5, POP5, P2RX7, ORAI1, HCAR1, OGFOD2, KMT5A, TMED2, GTF2H3, EIF2B1, ENSG00000278861, ENSG00000178882, ENSG00000249345, SLC15A4, GLT1D1, ENSG00000279581,
AC138466.3, GJB2, IL17D, ENSG00000233780, ENSG00000278413, ENSG00000218198, CDX2, SLC46A3, ENSG00000233588, LINC00426, ENSG00000270008, ENSG00000234835, ALG5, MIR4305, KBTBD7, CCDC122, LACC1, NUFIP1, GPALPP1, LINC01198, AL161421.1, ARL11, KPNA3, AL136301.1, TRIM13,
ST13P4, TMEM272, ENSG00000285444, RN7SL375P, LINC01074, ENSG00000290963, ATXN8OS, KLHL1, RPL21P109, ENSG00000233460, UCHL3, SPRY2, MOB1AP1, RNU6-75P, LINC00410, RNU6-62P, RN7SL164P, MIR2681, BIVM, POGLUT2, BIVM-ERCC5, AL138689.2, AL161431.1, LINC03082, PRECSIT,
AL137002.1, LINC00552, MIR548AR, MIR4502, NDRG2, TRAV18, DAD1, ACIN1, PABPN1, AL136419.3, NYNRIN, AL135878.1, AL161851.1, ENSG00000259022, RALGAPA1, ENSG00000289687, FOXA1, PNN-AS1, ENSG00000251363, LINC00648, ARF6, RN7SKP193, TMX1, RNU6-1291P, CGRRF1,
AL355073.1, LINC02284, OTX2, CCDC198, ENSG00000180189, DACT1, ENSG00000258896, PRKCH, FNTB, AL135978.2, RNU6-921P, CCDC177, MAP3K9, AC004974.1, ZFYVE1, ACOT6, MIDEAS, MIDEAS-AS1, ENSG00000258653, ZNF410, COQ6, FAM161B, AC005479.2, FLVCR2, AF107885.2,
CIPC, ENSG00000259164, AHSA1, STON2, AL136501.1, GPR65, CCDC85C, WARS1, WDR25, RN7SKP92, SNORD113-9, MIR376A2, AL118558.3, ENSG00000289482, RD3L, LINC02346, EMC4, AC021231.1, BMF, ENSG00000259405, JMJD7-PLA2G4B, JMJD7, AC020659.2, TUBGCP4, ZSCAN29,
ENSG00000259338, SLC28A2-AS1, AC051619.11, ENSG00000259235, RN7SL494P, GABPB1-IT1, ARPP19, ENSG00000259301, ENSG00000280362, SNORD13D, ENSG00000289948, MYO1E, AC007950.2, MTFMT, RASL12, CILP, ENSG00000259232, HACD3, MIR629, HEXA, HEXA-AS1, ENSG00000260729, STRA6, CIMAP1C, LINGO1-AS1,
LINGO1-AS3, IDH3A, MIR549A, ENSG00000286488, TM6SF1, AC024270.5, AC103876.1, AKAP13, MIR7706, ENSG00000259630, ENSG00000259544, AEN, TICRR, LOC124903590, SV2B, AC123784.1, ENSG00000289464, LETR1, ENSG00000259275, MIR4714, LUNAR1, LYSMD4, ENSG00000259910, MAPK8IP3-AS1, NPW,
DNASE1L2, BICDL2, LOC124903629, AC025283.2, LINC01569, ENSG00000261810, AC130650.2, BMERB1, ENSG00000280429, ENSG00000260430, GPRC5B, SMG1P3, ENSG00000291073, AC008870.1, TUFM, KIF22, SEPTIN1, ZNF764, PRSS53, ENSG00000240793, AC007610.2, AC007610.5, NOD2, ENSG00000261190, ENSG00000252569,
AC007497.1, IRX3, RPL23AP91, ENSG00000260186, SNORA46, ENSG00000260650, CMTM3, CBFB, ENSG00000262691, AC027682.6, SLC12A4, ENSG00000241334, SNTB2, EXOSC6, DDX19A, DDX19A-DT, FCSK, ZNF23, DHX38, TXNL4B, ENSG00000279591, ENSG00000279378, CDYL2, ENSG00000260682, ENSG00000261235,
LOC100419639, LINC02139, GSE1, AC018695.6, AC010531.7, CYBA, PAFAH1B1, RN7SL774P, ALOX15, PELP1, PELP1-DT, PFN1, BACC1, ENSG00000289977, GABARAP, ENSG00000279641, YBX2, NLGN2, ZBTB4, ENSG00000181222, EIF4A1, ENSG00000264772, ALOXE3, AC135178.4, PIK3R5,
PIK3R5-DT, AC015908.2, ENSG00000289964, AC005548.1, AC005304.1, ENSG00000279567, RNA5SP436, ENSG00000290377, PIGL, ZNF624, AC098850.2, AC020558.1, LINC03146, ENSG00000266356, AC010761.4, ENSG00000264031, ENSG00000264148, ENSG00000266865, LOC107984974, NF1, ENSG00000266448, AC022916.4, AATF, MIR378J, AC243585.1,
PIP4K2B, LRRC37A11P, ENSG00000266013, MIR6884, AC125257.2, ENSG00000267658, STAT3, ATP6V0A1, COA3, RNU6-406P, FZD2, NMT1, DCAKD, KANSL1, LRRC46, MRPL10, SP2, TTLL6, TAC4, PDK2, MRPL27, ENSG00000248702, MKS1, LOC105371841, MIR301A,
SMG8, TUBD1, RPS6KB1, TBX2, AC005746.2, ENSG00000267280, INTS2, MARCHF10-DT, CYB561, ENSG00000125695, CEP95, AC005332.7, LINC01497, CASC17, TRIM65, AC087289.2, RNF157-AS1, AC015802.3, ENSG00000267084, MFSD11, AC087741.2, GCGR, OGFOD3, ENSG00000262147, FN3KRP,
ENSG00000263063, ENSG00000176912, ENOSF1, L3MBTL4, ENSG00000267199, PSMG2, ENSG00000264289, AC027449.1, OSBPL1A, AC007922.2, AC110603.1, AQP4-AS1, PCAT18, DSG2, ENSG00000228835, AC055840.1, KIAA1328, PIK3C3, MLECP1, SLC14A1, KATNAL2, AC012254.3, ENSG00000266905, AC091044.1, TCF4-AS1,
RPL21P126, MIR3591, MIR122, SERPINB8, LOC105372165, ENSG00000264699, AC096708.2, RTTN, LOC105372180, FBXO15, PTGR3, POLR2E, SBNO2, AMH, ZNF555, HDGFL2, AC011498.1, MYDGF, C3, ADGRE1, ENSG00000196605, AC020931.1, ENSG00000278897, RNA5SP467, ZNF136,
ZNF799, ENSG00000268744, TNPO2, GET3, ENSG00000267598, ENSG00000141858, PTGER1, FAM32A, ENSG00000290070, NWD1, SIN3B, JUND, MIR3188, AC123912.1, ZNF724, AC005381.1, LINC00906, ZNF536, PDCD5, SNORA68B, AC008738.6, CEBPG, ENSG00000271109, ENSG00000288731, ENSG00000289246,
ENSG00000280023, ZNF461, ZNF567, ZNF875, ZNF527, AC008395.1, SARS2, AC011455.6, GMFG, SAMD4B, AC011445.2, ENSG00000288770, EID2, PAFAH1B3, PRR19, PLAUR, ZNF225, ENSG00000267348, PPM1N, MIR330, PLA2G4C, NUCB1, AC026803.1, SNRNP70, PRMT1,
ZNF766, ZNF701, LOC122539214, ENSG00000276758, ENSG00000235681, EDDM13, AC006116.5, ZNF460, ZNF460-AS1, ZNF550, ZNF256, SLC27A5, AC105393.2, EIPR1, ENSG00000289136, LOC112268411, CMPK2, ENSG00000290050, CPSF3, TAF1B, PDIA6, MIR4429, AC012456.2, AC130710.1, NT5C1B,
NT5C1B-RDH14, LINC01376, RNU6-961P, LDAH, AC010872.2, LOC107985792, AC012506.2, RPS13P4, AGBL5, AGBL5-AS1, CLIP4, MEMO1, TTC27, CYP1B1, ENSG00000235009, LINC02613, GALM, SRSF7, GEMIN6, LOC101929667, ENSG00000289272, ENSG00000239332, TTC7A, CALM2, AC139712.3,
ENSG00000228108, LINC01805, DNAAF10, BMP10, PCYOX1, SNRPG, ZNF638, ALMS1P1, NAT8, DGUOK, RNA5SP97, DCTN1, INO80B, INO80B-WBP1, PCGF1, DQX1, EVA1A-AS, TCF7L1-IT1, GGCX, VAMP8, ST3GAL5, RNU6-640P, CHMP3, TEKT4, ZNF514,
ZNF2, ENSG00000289685, NEURL3, ENSG00000235833, ACTR1B, RNU4-84P, CHST10, AC007278.1, LINC01831, LOC124900520, ENSG00000235522, UXS1, SULT1C4, LIMS1-AS1, ENSG00000231747, CKAP2L, IL1RN, PAX8-AS1, LOC124907878, LINC01956, SCTR-AS1, RPL21P34, ENSG00000227632, VMA22, IMP4,
CCNT2, ENSG00000224043, ENSG00000237939, ENSG00000235232, ENSG00000231758, QTMAN, RNU6-1275P, ENSG00000231079, AC097448.1, AC079790.1, ERMN, AC013731.1, UPP2, PKP4, TANC1, ENSG00000279844, LINC01806, KRT18P46, IFIH1, RNU6-627P, XIRP2, CERS6-AS1, LOC124900531, HAT1, SP9,
MTX2, ENSG00000223777, CHROMR, MIR4437, ENSG00000289389, AC097500.1, TFPI, GULP1, OSGEPL1, OSGEPL1-AS1, NEMP2, STAT4-AS1, ENSG00000280083, AC010983.1, ORC2, ENSG00000183308, CDK15, PSMA2P3, AC079354.2, SUMO1, AC080075.1, RNU6-474P, MIR1302-4, CCNYL1, RNA5SP118,
ACADL, MTND2P23, AC093865.1, ENSG00000237525, RN7SKP43, MIR6809, PNKD, ENSG00000286606, DOCK10, ENSG00000272237, ENSG00000230385, AC017104.1, EFHD1, SH3BP4, ERFE, ENSG00000202099, GPR35, AC104841.1, BOK, RTP5, ENSG00000289556, TRIB3, TBC1D20, FAM110A, IDH3B,
ENSG00000228293, ATRN, LINC01730, CDS2, RNU1-55P, HAO1, AL353612.1, PGAM3P, ESF1, NDUFAF5, MACROD2-AS1, RNU6-1159P, ENSG00000280229, NKX2-2, AL121772.2, LOC107985433, HM13-AS1, RNU6-384P, AL110115.2, BPIFB2, PIGU, PROCR, ENSG00000279253, ENSG00000219608, AL109614.1,
ENSG00000235044, CTNNBL1, TOP1, RPL23AP81, ENSG00000272407, RNU6-1018P, ENSG00000288843, SGK2, JPH2, PKIG, ENSG00000283142, LOC101929863, PI3, ZNF334, SLC13A3, EYA2, ENSG00000289895, RNU6-563P, SULF2, LINC01429, ENSG00000259723, BCAS1, ENSG00000124097, APCDD1L-DT, ENSG00000225978,
HAR1B, ENSG00000274915, AL096828.3, SAMSN1, LTN1, ENSG00000236612, TIAM1, TMEM50B, RNA5SP491, ZNF295-AS1, MTND5P1, ENSG00000274225, ENSG00000236382, SDF2L1, AP000553.3, ENSG00000254308, PRAME, PRAME-AS, SMARCB1, CABIN1, ENSG00000230051, THOC5, TBC1D10A, RNU6-564P, AC004832.4,
AC004832.5, PES1, PISD, MTCO3P20, MTCYBP34, RPS19BP1, ENSG00000284431, ENSG00000289292, CHADL, CYB5R3, EFCAB6, EFCAB6-DT, NUP50, LINC02925, TYMP, ENSG00000273272, MRPS10P2, MIR4790, ENSG00000227110, SSUH2, HRH1, LINC00690, RPL31P19, ENSG00000231304, SGO1,
RPS12P5, ARPP21, DLEC1, EXOG, SCN5A, ENSG00000284669, ENSG00000270367, CTNNB1, CCK, AC018358.1, TMEM42, MIR564, ENSG00000230530, CXCR6, CRIPTO, FAM240A, UCN2, CELSR3, ENSG00000228350, ENSG00000285416, AMT, IFRD2, DCAF1, ABHD14B, ABHD14A-ACY1,
ABHD14A, PHF7, ITIH1, PRKCD, WNT5A-AS1, AC097358.2, RPL10AP6, RN7SL863P, AC114401.1, ARL6IP5, HMGB1P36, ENSG00000163602, AC099542.1, CHMP2B, POU1F1, STX19, RPL18AP8, RIOX2, AC021660.4, MIR3921, RPL24, ENSG00000244119, AC020651.2, ALCAM, NECTIN2P1,
PLCXD2, CD200R1P1, H2BP3, LOC124909412, ENSG00000250174, CCDC14, AC080005.1, RNU6-726P, DPPA4P2, RPL23AP41, AC109992.2, PLSCR4P1, PLSCR5-AS1, ZIC4, GYG1, ENSG00000241985, AADACL2, SUCNR1, AC092924.1, ENSG00000290079, ENSG00000279305, AC104472.1, GMPS, VEPH1, MIR3919,
RPL35AP10, AC131211.1, ENSG00000206120, PHC3, SLC2A2, PLD1, FGFR3P4, AC007953.1, LINC01014, ENSG00000275163, ZNF639, AC007620.3, MTHFD2P7, RNA5SP150, RPL7L1P8, ECE2, PSMD2, EIF4G1, EHHADH-AS1, RFC4, ENSG00000223803, MIR944, FGF12, HES1, ENSG00000225742,
LINC01972, LINC01968, FGFRL1, SPON2, WFS1, S100P, AFAP1, SLC2A9, WDR1, NKX3-2, AC099550.1, CC2D2A, RPL10AP7, AC097505.1, ENSG00000289201, MIR573, AC110790.1, ENSG00000248685, LOC124900893, TLR1, KLB, UGDH, RNU7-11P, TMEM33, ENSG00000249771,
ENSG00000251105, RNU6-410P, ARL9, HOPX, IGFBP7-AS1, AC096588.1, STAP1, LOC100419046, TMPRSS11F, LOC100422188, ENSG00000215110, ADAMTS3, ENSG00000250339, CXCL3, NUP54, ENSG00000286074, LOC101928893, PAQR3, LOC100419739, AC073840.1, ENSG00000250546, AC108021.1, KLHL8, SCPPPQ1, PKD2,
LOC124900731, HPGDS, UNC5C, ENSG00000271474, ENSG00000248510, AC019131.1, ADH1C, DNAJB14, H2AZ1, DDIT4L, DDIT4L-AS1, MIR8066, RNU7-151P, AC096577.1, TBCK, ENSG00000249965, AC004067.1, GAR1, GAR1-DT, PITX2, ENSG00000288692, ARLN, LOC124900774, RNU6-583P, MFSD8,
ABHD18, LINC02465, AC093722.1, AC018680.1, ENSG00000280352, ENSG00000249806, USP38, SMARCA5, HSPD1P5, ENSG00000151611, ZNF827, AC097375.5, GUCY1B1, ASIC5, ENSG00000279994, ENSG00000280140, MARCHF1, KLHL2, CPE, AC097487.1, ENSG00000251171, ENSG00000289249, GALNTL6, AC079226.1, ENSG00000249096,
CFAP97, TLR3, ENSG00000180015, NDUFS6, MIR4458, LINC02112, CDH10, AC091893.2, AC106754.1, MTMR12, RNU6-923P, ENSG00000215158, ENSG00000271378, ENSG00000248577, ENSG00000289196, AC008964.1, ENSG00000289206, ANXA2R-AS1, HMGCS1, HSPB3, ENSG00000251435, AC008786.1, RAB3C, ENSG00000273701, LINC03122,
LOC105379003, ENSG00000229666, LOC100422013, LINC02122, LINC01331, IQGAP2-AS1, AGGF1, ENSG00000285000, AC108482.2, SCAMP1, SCAMP1-AS1, EDIL3, EDIL3-DT, AC074131.1, ARB2A, SKIC3, GLRX, ENSG00000224032, SNORA13, EPB41L4A-AS3, SRP19, LINCADL, ARL14EPL, AC018752.1, RN7SL174P,
ENSG00000249916, SPMIP10, CTXN3, AC010307.3, PITX1, ENSG00000274934, ENSG00000275646, ENSG00000277524, RNA5SP193, AC104116.1, PCDHB16, ENSG00000279068, YIPF5, RPL35AP17, ENSG00000277568, JAKMIP2-AS1, AC011352.1, AC011352.3, ENSG00000247199, AC116312.1, SMIM3, ADAM19-AS1, LINC02227, GABRA6, DUSP1,
RN7SL684P, BTNL8, SERPINB6, FAM50B, AL138831.2, ENSG00000288904, PSMC1P11, FARS2, ENSG00000217746, EEF1E1, ENSG00000265818, ENSG00000234261, PRL, NRSN1, GMNN, ENSG00000282804, AL160400.1, TRIM38, H3C4, H3C7, H4C8, ENSG00000289447, LOC101928743, MIR3143, ZNF165,
ENSG00000219392, LINC00533, OR2AD1P, PPP1R11, APOM, BAG6, NELFE, MIR1236, LINC01016, SRSF3, DINOL, PPIL1, KCNK16, KIF6, LOC124900222, MED20, ENSG00000288721, PEX39, AL035587.3, SLC22A7, POLH, DRC5, RNU7-65P, CRISP3, PKHD1,
AL021368.1, AL135905.1, SDHAF4, AL035467.2, KHDC1L, KHDC1, RNU1-34P, AL391840.3, AL132875.2, TTK, ENSG00000218418, DOP1A, ME1, PKMP3, ENSG00000198738, AKIRIN2, SIM1, LIN28B, ENSG00000284999, RPS24P12, RNU6-770P, ENSG00000219150, RBISP4, SLC60A2, SLC60A2-DT,
ENSG00000237234, FO393415.3, TSPYL1, CALHM4, ENSG00000272714, ENSG00000289871, RPL21P64, ARHGAP18, TMEM244, ENSG00000288977, HMGB1P13, AL450270.1, ENSG00000216519, ENSG00000283265, ENSG00000275138, ENSG00000270655, PEX3, RNA5SP221, AL138916.1, ENSG00000236591, AL031056.1, ENSG00000219298, TAGAP-AS1, AL596442.2, PRKAR1B-AS2,
RPL21P72, AC004948.1, ICA1, ENSG00000236414, ARL4A, BZW2, SP4, ENSG00000290069, CDCA7L, CCDC126, AC006026.3, AVL9, LOC101928618, GPR141, ENSG00000290149, AC005537.1, TMED4, AC004938.2, SNHG15, ENSG00000288798, EGFR-AS1, ENSG00000289108, RN7SL43P, PMS2P4, BUD23,
DNAJC30, GTF2I-AS1, CCL26, ENSG00000224134, CACNA2D1, AC000065.1, RN7SKP129, PON2, ENSG00000279067, FAM185A, AC105052.5, ENSG00000229626, DLD, DOCK4, RNA5SP237, LOC128031837, ENSG00000288640, TMEM168, RNA5SP239, ST7-AS1, ENSG00000273596, ENSG00000288635, AC106873.1, LINC03012, CPA2,
MKLN1, FLJ40288, AKR1B1, RNU6-223P, LOC124900235, DGKI, IFT56, RNU1-58P, ENSG00000285904, NDUFB2, MRPS33, SSBP1, TAS2R62P, OR2A12, DUTP3, AC006974.2, RNY1, ACTR3C, LRRC61, ENSG00000188707, SLC4A2, INSIG1-DT, ENSG00000289418, AC100797.1, AF233439.2,
AC022784.6, MIR1322, LOC101929269, ENSG00000254527, RNU6-842P, AC027117.1, ENSG00000270255, AC068880.2, EGR3, ENSG00000289357, CHRNA2, ENSG00000279302, SCARA5, AC108449.1, ENSG00000288735, AC068672.1, BUD31P1, AC137579.2, ERLIN2, RNU6-323P, DDHD2, AC069120.1, ENSG00000254067, AP3M2, SLC20A2,
ATP6V1G1P2, ENSG00000215177, AC024451.4, ENSG00000287959, ENSG00000279881, AC113145.1, NREPP2, SDR16C6P, ENSG00000253821, AC113143.1, AC022182.1, MTFR1, VCPIP1, C8orf44-SGK3, ENSG00000254105, UBE2W, ENSG00000258677, ENSG00000286113, ENSG00000276673, ZC2HC1A, ENSG00000286675, RPL3P9, TPD52, ENSG00000276418, ENSG00000254027,
SNX16, CA2, ENSG00000253549, ENSG00000254380, ENSG00000248231, RNA5SP273, LOC105375635, PIP4P2, OTUD6B, OTUD6B-AS1, RN7SKP231, LINC02906, CIBAR1-DT, ENSG00000261437, PLEKHF2, PTDSS1, CPQ, AP003117.2, RPL19P14, MIR599, FBXO43, AP001208.1, ENSG00000250684, ENSG00000253477, DCSTAMP,
ENSG00000279138, AP000428.2, RSPO2, TRHR, ENSG00000254185, EXT1, ZHX1-C8orf76, MIR548AA1, MIR548D1, WASHC5, ENSG00000253111, ENSG00000229140, AC103726.1, LOC124900268, ENSG00000277732, MIR30B, ENSG00000274064, GSDMD, LOC100310756, MIR4664, ZNF517, ENSG00000290482, MIR101-2, AL158147.1, CD274,
ENSG00000234297, CCDC171, BNC2, RNU6-264P, MIR491, IFNW1, CDKN2B, CAAP1, APTX, RNU4ATAC15P, UBAP1, LOC100420114, ATOSB, UNC13B, CIMIP2B, LOC101926948, TLN1, RNF38, ENSG00000288571, AL513165.1, ENSG00000232815, ENSG00000289163, ALDH1A1, NMRK1, RPS20P25,
KIF27, HNRNPK, GAS1, ENSG00000288968, LOC112268032, ENSG00000204429, SPIN1, LOC124902204, PAICSP2, SNORA84, MIR3651, MIRLET7A1HG, AL354861.3, AL133477.3, ANKS6, AL359710.1, ALDOB, ENSG00000230418, FKTN, RAD23B, C9orf152, KIAA1958, TNFSF15, RBM18, MRRF,
LOC613206, STXBP1, AL353803.5, ENSG00000289000, ENSG00000288841, MIR6877, ENSG00000273249, RABL6, CCDC183-AS1, CD99P1, MIR6089, LINC03112, ARSF, ASB11, CLTRN, REPS2, NHS, MBTPS2, ENSG00000233928, AL591378.1, OTC, MED14, ENSG00000234636, LINC01204, RNU12-2P,
AL591503.1, ENSG00000289890, PQBP1, TIMM17B, CLCN5, FGD1, NBDY, ZXDB, ZXDA, LINC01278, DLG3-AS1, ENSG00000225858, PGK1, LPAR4, CHM, ENSG00000271322, DRP2, TCEAL8, ENSG00000231154, TSC22D3, ENSG00000213526, RNY3P16, THOC2, ENSG00000232412, FRMD7,
GPR101, FGF13, F9, VAMP7, DDX3Y, ENSG00000225880, LINC01128, ENSG00000230021, AL645608.1, CDK11A, ENSG00000227775, AL513477.2, ENSG00000287828, NOL9, TAS1R1, ENSG00000232848, ENSG00000232663, LINC02606, SLC25A33, CTNNBIP1, DFFA, TARDBP, ENSG00000238199, EFHD2, LOC124903852,
ENSG00000235084, AL137802.1, LINC01783, RNU1-6P, NBPF1, ENSG00000240490, MICOS10-DT, ENSG00000270136, CDA, LOC107984928, GALE, CNR2, IFNLR1, SYF2, AL031432.4, TMEM50A, HMGN2, TRNP1, TENT5B, AL445490.1, ENSG00000228589, SNHG3, ENSG00000284543, ENSG00000235790, AL136115.1,
HDAC1, YARS1, AL662907.3, PHC2, ZMYM6, ENSG00000271741, FTLP18, MIR3659, ENSG00000238063, CAP1, ENSG00000290111, MIR30C1, ENSG00000204060, CCDC30, ZNF691, C1orf210, SZT2-AS1, MIR6735, LOC124904721, DMAP1, BTBD19, RNA5SP47, NASP, ENSG00000289407, GPBP1L1,
AL604028.1, NSUN4, ATPAF1, NENFP1, ENSG00000226133, ELAVL4, RN7SL788P, ENSG00000224680, RPS13P2, ENSG00000230953, CPT2, DHCR24, AC096536.2, RPL23AP85, PRKAA2, CYP2J2, LOC101926964, L1TD1, ITGB3BP, EFCAB7, RN7SL130P, RAVER2, ENSG00000229294, SLC35D1, RNU7-80P,
WLS, LINC02791, AL353771.1, ENSG00000233020, ZRANB2, ENSG00000223479, CRYZ, TYW3, RABGGTB, SNORD45B, ENSG00000288543, RNA5SP20, ENSG00000213560, RPL23P3, LINC01361, LPAR3, DNAI3, LOC124900422, ZNHIT6, CLCA2, CLCA4, GBP7, LRRC8B, LPCAT2BP, RPAP2,
GLMN, MIR760, GCLM, LOC124905716, MIR378G, CNN3, LINC01776, SLC35A3, LRRC39, ENSG00000236085, ENSG00000251484, CFAP276, PSMA5, ENSG00000235045, AL390195.2, UBE2FP3, LINC02884, NOTCH2P1, ENSG00000290121, ENSG00000271644, CD160, ITGA10, POLR3GL, AC241644.1, MTMR11,
ENSG00000285184, RPRD2, RN7SL473P, MCL1, LOC107985203, GABPB2, CDC42SE1, AL589765.1, FLG2, SPRR2B, IL6R, IL6R-AS1, AL451085.1, ADAM15, ENSG00000223503, UBQLN4, LMNA, SLC25A44, ENSG00000288835, ENSG00000289593, OR10R3P, SLAMF1, DEDD, NOS1AP, SH2D1B,
MGST3, TMCO1, FMO9P, TADA1, RPS17P6, CCDC181, ENSG00000288139, NTMT2, GORAB, PRRX1, FMO1, ENSG00000225591, LOC105371622, KIAA0040, AL136114.1, RASAL2-AS1, C1orf220, ENSG00000273062, OVAAL, NPL, LAMC2, ENSG00000289581, PDC-AS1, RGS21, LOC107985241,
RGS2-AS1, RO60, CFHR5, F13B, CRB1, LINC00862, MIR5191, ENSG00000231547, ADORA1, PPP1R15B, ENSG00000288934, RAB7B, CTSE, ENSG00000229509, IL20, MIR29C, SYT14, PROX1, IARS2, DISP1, CAPN8, DNAJB6P6, ENAH, EPHX1, TMEM63A,
ENSG00000213032, STUM, LOC124904530, RPS18P3, TRIM17, DISC1, SIPA1L2, AL161640.2, LINC00184, ENSG00000228044, RNY4P16, TOMM20, ENSG00000235674, GREM2, ENSG00000279774, ADSS2, ZNF672, DIP2C-AS1, ADARB2, PITRM1, ENSG00000226005, AKR1C8, TUBAL3, LOC105376381, ENSG00000242147,
LINC00707, ENSG00000285988, AL390835.1, USP6NL, USP6NL-AS1, CDC123, NUDT5, RN7SL198P, RNU6ATAC39P, MIR1265, NSUN6, MALRD1-AS1, ENSG00000279631, BMI1, ENSG00000279029, MPP7, ENSG00000254635, RNU4ATAC6P, TPRKBP1, RNU6-908P, LOC124906892, ENSG00000237797, ENSG00000234811, RNU7-22P, RNU6-193P,
ZNF248, ZNF25, ZNF25-DT, MSMB, RPL23AP61, ENSG00000289636, ENSG00000263482, LOC105378289, TMEM273, ENSG00000236208, ENSG00000227121, ENSG00000270541, IPMK, ENSG00000224301, RN7SKP202, ATOH7, TET1, AL513534.2, SRGN, AIFM2, PPA1, ECD, FAM149B1, AC073389.3, SYNPO2L,
SYNPO2L-AS1, AL596247.1, LRMDA, RNU6-1266P, ZMIZ1-AS1, ENSG00000234382, SH2D4B, WAPL, WAPL-DT, BMPR1A, AL138767.2, RN7SL78P, LIPK, AL391704.2, PPP1R3C, AL157396.1, CYP2C18, BLNK, OPALIN, ARHGAP19-SLIT1, HPS1, ENSG00000289758, AL138921.2, CWF19L1, SCD,
ENSG00000231188, RNU2-59P, AC010789.2, FBXL15, BORCS7, ENSG00000270316, AL358790.1, TAF5, COL17A1, ADD3, ENSG00000228169, FHIP2A, LINC00867, RN7SL749P, WDR11, WDR11-DT, AC063960.1, FAM24B, C10orf88B, AL157888.1, ENSG00000230098, FP565171.1, LINC02870, NKX6-2, ENSG00000224758,
AP006621.1, CD151, MUC5B, ENSG00000230980, OR52I2, MMP26, OR52J2P, OR52J3, HBD, TRIM6-TRIM34, CNGA4, ZNF214, NLRP14, OLFML1, EIF3F, RIC3, AC132192.1, RPL21P97, CTR9, LINC02547, RRAS2, AC009869.1, MIR6073, SLC25A51P4, NAV2,
RNA5SP338, AC006299.1, SVIP, MIR8087, KIF18A, AC090791.1, ELP4-AS1, AC113192.3, PDHX, PRR5L, RAG2, PPIAP41, ACCS, SYT13, AC044839.2, CHRM4, MIR3160-1, AC090559.2, RNA5SP340, OR4B1, OR5M1, SLC43A3, RN7SL605P, SERPING1, ENSG00000254853,
GLYAT, GLYATL2, WARS1P1, OSBP, MRPL16, CD5, CPSF7, SDHAF2, ENSG00000256591, SCGB2A1, SCGB2A2, AP001363.2, EEF1G, B3GAT3, LBHD1, GNG3, HNRNPUL2, HNRNPUL2-BSCL2, SNORD27, SNORD26, LOC124902684, AP000753.1, FKBP2, LOC114841035, MAJIN,
ARL2, ARL2-SNX15, CDCA5, ZFPL1, TM7SF2, AP003068.1, SYVN1, AP001266.1, EFEMP2, LOC124900311, NDUFV1, NDUFV1-DT, IGHMBP2, MRPL21, AP003071.3, LINC02953, DHCR7, CLPB, ENSG00000238048, ENSG00000276109, ARHGEF17-AS1, ENSG00000279353, ENSG00000255507, WNT11, C1DP5,
CCDC83, ENSG00000279742, RNU6-560P, PRSS23, ENSG00000279701, LOC101929174, ENSG00000197692, NDUFB11P1, ENSG00000255445, SNORA18, SNORD5, FAM76B, JRKL, ENSG00000270753, RNA5SP347, AP002428.1, RPS6P17, ENSG00000271600, CASP1, ENSG00000289383, AP003173.1, ACAT1, AP002433.1, LOC100132078, ENSG00000255093,
MIR34BHG, PPP2R1B, AP001781.1, PLET1, LOC100132686, LINC02764, NNMT, LOC101928940, RBM7, ENSG00000255663, NXPE2, SIK3, CEP164, AP000892.1, AP000757.2, FXYD6-AS1, RN7SL828P, JAML, UBE4A, DDX6, HYOU1, AP001360.1, ENSG00000271022, SORL1-AS1, HSPA8,
OR6M2P, ENSG00000290781, TMEM218, ENSG00000289631, ENSG00000257271, ENSG00000240121, ENSG00000254842, RNU4ATAC16P, TULP3, ENSG00000289980, NDUFA9, NTF3, COPS7A, AC125494.3, ENSG00000288814, ZNF705A, LINC02367, AC009533.3, AC009533.4, ENSG00000214826, CLEC12B, KLRC4, ENSG00000255819, KLRC3, ENSG00000198134,
MIR1244-4, HTR7P1, ENSG00000256346, ENSG00000255763, ENSG00000214772, ENSG00000255727, RERG-AS1, ENSG00000256627, SPX, AC008250.1, ENSG00000256774, RASSF8-AS1, AC055720.2, SSPN-AS1, ERGIC2, TMTC1, FLJ13224, ENSG00000256159, ENSG00000257237, ENSG00000289310, AC009464.1, AC008083.2, AC004241.3, ATP6V1FP2, AC024257.4,
RPS10P20, TUBA1C, ENSG00000258104, LINC02395, TMT1A, ENSG00000289695, ENSG00000271596, POU6F1, SMAGP, NR4A1AS, KRT80, KRT75, EIF4B, ENSG00000273658, RN7SL390P, COPZ1, DCD, NEUROD4, OR6C64P, AC034102.8, RPS26, AC034102.3, R3HDM2-DT, AVIL, LRIG3-DT,
ENSG00000257146, MON2-AS1, RPL32P26, ENSG00000255642, RXYLT1-AS1, MSRB3, MIR1279, LYZ, BEST3, AC090109.1, ENSG00000257497, NAP1L1, RTN4IP1P1, AC130415.1, ENSG00000257191, AC073569.3, AC074031.1, PPFIA2, LOC105369887, AC010201.3, LOC124903074, ENSG00000288102, ENSG00000258224, MTCH2P2, NUDT4,
SOCS2, CRADD-AS1, MIR5700, MIR4495, LINC02453, GARIN6, ANO4, DRAM1, ENSG00000283052, ENSG00000199415, WASHC4, POLR3B, RFX4, AC079385.3, TMEM263, MTERF2, LINC01498, ACACB, GLTP, AC007834.1, ANAPC7, ACAD10, TRAFD1, TBX5-AS1, ENSG00000258244,
AC009803.2, RPL21P105, PRKAB1, OASL, P2RX4, RHOF, MLXIP, ENSG00000252192, HCAR2, HCAR3, ABCB9, ENSG00000256028, ENSG00000280381, AC068790.2, LOC124903045, UBC, TMEM132B, ENSG00000256128, LINC02372, LOC105370061, AC079949.6, RAN, GOLGA3, ST6GALNAC4P1, ENSG00000279065,
EEF1AKMT1, LATS2, SKA3, MRPL57, SGCG, MTCO3P2, CPAP, ENSG00000273628, RNY1P1, KATNBL1P1, LINC01066, RXFP2, BRCA2, AL139081.2, DCLK1, POSTN, ENSG00000225221, LOC105370169, ELF1, MTRF1, RNU6-57P, AL157932.1, AL512506.1, ENSG00000225727, LINC00330,
SNORA31, ENSG00000229303, ZC3H13, CPB2-AS1, AL359880.1, RNU6-60P, MIR16-1, MIR15A, ENSG00000273541, ENSG00000223815, ENSG00000227969, ENSG00000280580, RNU6-66P, TBC1D4, COMMD6, ENSG00000271395, MIR20A, LOC105370315, OXGR1, AL442067.1, AL442067.2, RPL7AP61, AL445223.1, RPL7L1P12, TM9SF2,
ERCC5, DAOA, ENSG00000227248, MYO16, AL356740.3, OR4K5, ANG, RNASE4, ENSG00000259171, METTL17, LOC101929718, AL161668.1, ENSG00000273586, TRAV10, TRAV29DV5, TRAV41, TRAJ40, TRAC, C14orf93, C14orf119, CIROP, JPH4, EMC9, DHRS1, NOVA1-DT
